GO term: intracellular glucose homeostasis
Species: Aspergillus nidulans FGSC A4
Database: Gene Ontology annotations
Description: A homeostatic process involved in the maintenance of a steady state level of glucose within a cell.
Identifier: GO:0001678
Synonyms: cell glucose homeostasis; cellular glucose homeostasis
Parent terms: is a glucose homeostasis; is a intracellular chemical homeostasis
Child terms with annotated genes: cellular response to glucose stimulus (7)
Aspect: biological process
Evidence codes: IBA biological aspect of ancestor; IEA electronic annotation

Genes annotated directly (1):
- ANIA_11038 (uncharacterized protein): involved in, IBA

Genes annotated directly: involved in, IBA; IEA (4):
ANIA_02180 ANIA_02638 ANIA_04255 hxkA

Further genes annotated to more specific terms (7):
- lreA (GATA transcription factor LreA)
- pkaA
- ANIA_04062 (uncharacterized protein)
- ANIA_03223 (6-phosphofructo-1-kinase)
- ANIA_00813 (Kelch motif domain protein)
- capA (adenylate cyclase-binding protein)
- ANIA_10891 (sugar porter family MFS transporter)
